Organism: Canis lupus familiaris
Source: miRDB v6.0
Method: targets predicted by MirTarget, scored from 50 to 100; a score above 80 is most likely real

Predicted targets, score 80 to 90 (14):
ARFGEF1, BRD3, CCNT2, DCBLD2, KLHL42, LIMS1, MIPOL1, NOL11, PABPC4, SBSPON, SPRING1, TMEM135, TMEM167A, ZBTB49

Predicted targets, score 90 to 100 (4):
- KLHL11 (kelch like family member 11)
- NIPAL1 (NIPA like domain containing 1)
- TENT5B (terminal nucleotidyltransferase 5B)
- MIER3 (MIER family member 3)

Transcript models since retired from RefSeq, score 80 or more (21):
XM_005638044 XM_533013 XM_014112408 XM_005625970 XM_005623340 XM_005623339 XM_005617404 XM_014112611 XM_005637931 XM_849254 XM_538149 XM_014113513 XM_005631964 XM_005628906 XM_014113510 XM_545071 XM_014112612 XM_014113506 XM_005618581 XM_014116428 XM_014109167

microRNA: cfa-miR-215
